long-chain fatty acid import across plasma membrane
Macaca mulatta, Gene Ontology annotations

The directed movement of a long-chain fatty acid from outside of a cell, across the plasma membrane and into the cytosol. A long-chain fatty acid has an aliphatic tail containing 13 to 22 carbons.

Identifier: GO:0015911
Synonyms: plasma membrane long-chain fatty acid transport
Parent terms: is a long-chain fatty acid import into cell; is a import across plasma membrane; is a fatty acid transmembrane transport
Aspect: biological process
Evidence codes: IEA electronic annotation

Genes annotated directly (3):
- SLC2A1 (solute carrier family 2 member 1): involved in, IEA
- SLC27A1 (solute carrier family 27 member 1): involved in, IEA
- CD36 (CD36 molecule): involved in, IEA
